Organism: Mus musculus
Source: MSigDB 2026.2.Mm, Mammalian Phenotype Ontology

Members (75):
- Acp5 (acid phosphatase 5, tartrate resistant)
- Adrb2 (adrenergic receptor, beta 2)
- Akr1a1 (aldo-keto reductase family 1, member A1)
- Ano5 (anoctamin 5)
- Atp6v1h (ATPase, H+ transporting, lysosomal V1 subunit H)
- Casp3 (caspase 3)
- Ccn3 (cellular communication network factor 3)
- Ccr2 (C-C motif chemokine receptor 2)
- Cd68 (CD68 antigen)
- Cebpb (CCAAT/enhancer binding protein beta)
- Clcn7 (chloride channel, voltage-sensitive 7)
- Cnmd (chondromodulin)
- Col1a1 (collagen, type I, alpha 1)
- Cry2 (cryptochrome circadian regulator 2)
- Ctsk (cathepsin K)
- Ctsl (cathepsin L)
- Dcstamp (dendrocyte expressed seven transmembrane protein)
- Esr1 (estrogen receptor 1 (alpha))
- Farp2 (FERM, RhoGEF and pleckstrin domain protein 2)
- Fasl (Fas ligand)
- Fblim1 (filamin binding LIM protein 1)
- Fgfr3 (fibroblast growth factor receptor 3)
- Fosl2 (fos-like antigen 2)
- Galc (galactosylceramidase)
- Gja1 (gap junction protein, alpha 1)
- Gnptab (N-acetylglucosamine-1-phosphate transferase, alpha and beta subunits)
- Gpr55 (G protein-coupled receptor 55)
- Gpr68 (G protein-coupled receptor 68)
- Gsn (gelsolin)
- Gulp1 (GULP, engulfment adaptor PTB domain containing 1)
- Hcst (hematopoietic cell signal transducer)
- Hivep3 (human immunodeficiency virus type I enhancer binding protein 3)
- Il6 (interleukin 6)
- Il6st (interleukin 6 signal transducer)
- Inpp5d (inositol polyphosphate-5-phosphatase D)
- Irak3 (interleukin-1 receptor-associated kinase 3)
- Irs1 (insulin receptor substrate 1)
- Itgb3 (integrin beta 3)
- Itln1 (intelectin 1 (galactofuranose binding))
- Lif (leukemia inhibitory factor)
- Limd1 (LIM domains containing 1)
- Lrrk1 (leucine-rich repeat kinase 1)
- Mitf (melanogenesis associated transcription factor)
- Mmp14 (matrix metallopeptidase 14 (membrane-inserted))
- Nbr1 (NBR1, autophagy cargo receptor)
- Nos3 (nitric oxide synthase 3, endothelial cell)
- Phex (phosphate regulating endopeptidase homolog, X-linked)
- Plekhm1 (pleckstrin homology and RUN domain containing M1)
- Pmepa1 (prostate transmembrane protein, androgen induced 1)
- Ptger4 (prostaglandin E receptor 4 (subtype EP4))
- Ptprc (protein tyrosine phosphatase receptor type C)
- Ptpre (protein tyrosine phosphatase receptor type E)
- Sbno2 (strawberry notch 2)
- Sh3bp2 (SH3-domain binding protein 2)
- Sh3pxd2b (SH3 and PX domains 2B)
- Slc4a2 (solute carrier family 4 (anion exchanger), member 2)
- Snx10 (sorting nexin 10)
- Spp1 (secreted phosphoprotein 1)
- Sqstm1 (sequestosome 1)
- Suco (SUN domain containing ossification factor)
- Tcirg1 (T cell, immune regulator 1, ATPase, H+ transporting, lysosomal V0 protein A3)
- Thra (thyroid hormone receptor alpha)
- Thrb (thyroid hormone receptor beta)
- Tlr2 (toll-like receptor 2)
- Tm4sf19 (transmembrane 4 L six family member 19)
- Tmem178 (transmembrane protein 178)
- Tnfrsf11a (tumor necrosis factor receptor superfamily, member 11a, NFKB activator)
- Tnfrsf11b (tumor necrosis factor receptor superfamily, member 11b (osteoprotegerin))
- Tob2 (transducer of ERBB2, 2)
- Traf6 (TNF receptor-associated factor 6)
- Tyrobp (TYRO protein tyrosine kinase binding protein)
- Was (Wiskott-Aldrich syndrome)
- Wdr1 (WD repeat domain 1)
- Wwox (WW domain-containing oxidoreductase)
- Zfp467 (zinc finger protein 467)

Gene set: MP_ABNORMAL_OSTEOCLAST_PHYSIOLOGY
any functional anomaly of the specialized phagocytic cells associated with the absorption and removal of the mineralized matrix of bone tissue
Exact source: MP:0001541
